# Ramon Syndrome

Organism: Homo sapiens
Source: Enrichr library Rare Diseases AutoRIF Gene Lists
Set type: genes associated with a disease
Resource: https://amp.pharm.mssm.edu/geneshot/

Genes (253):
ACE, ACR, ADA, ADIPOQ, AHR, AMT, APC, APLN, APOB, APOE, APP, ARC, BAD, BCL2, BCR, BID, BOC, BRAF, BRCA1, BRCA2, C2, C3, C5, CA1, CA2,
CAD, CAPN10, CARS1, CAST, CBS, CD19, CD1A, CD2, CD22, CD38, CD4, CD5, CD70, CEL, CFH, CHI3L1, CIC, COL2A1, COMT, CPB2, CPM, CRH, CRP, CX3CL1, CX3CR1,
CXCL12, CXCR4, CYP11A1, CYP11B1, CYP17A1, CYP19A1, CYP21A2, CYP7A1, DAP, DARS2, DDT, DHPS, DOCK8, DPT, EFS, EGF, EGFR, ELMO2, ELOVL4, ERCC1, EYA1, F2, F3, FAS, FGF21,
FGF23, FH, FKRP, FKTN, FLT1, FSHB, GAN, GATA3, GJB2, GPI, H6PD, HAMP, HAVCR1, HBA1, HFE, HGS, HLA-A, HLA-B, HLA-DPB1, HLA-DQB1, HLA-DRB1, HLA-DRB4, HP, HPN, HRC,
HSD11B1, HSPA1A, ICAM1, IDE, IFNAR2, IGF1, IGF1R, IGF2, IGF2R, IGSF1, IL17A, IL18, IL1RN, IL6, IL6ST, INA, INS, IRS1, IRS2, ITCH, IVD, JAK3, KCNE1, KCNE2, KCNH2,
KCNQ1, KDM5C, KIT, KITLG, KIZ, KLHL27, KLK1, KLK3, KRAS, KY, LAT, LCN2, M6PR, MAG, MARCO, MCU, MDM2, MEFV, MEN1, MGA, MIP, MITF, MLH1, MLN, MMUT,
MOK, MOS, MSH2, MSH6, MSN, MTOR, NAPB, NAV1, NF1, NIN, NKTR, NLRP3, NMS, NOD1, NODAL, NOS2, NOS3, NPS, NRM, NSF, OSCAR, OTOF, PAH, PDF, PF4,
PGF, PIK3CB, PIP, PKP2, PML, POLE, POMC, POMGNT1, POMT1, POMT2, PON1, POR, PPARG, PPARGC1A, PRKN, PRL, PRPS1, PSEN1, PTEN, PTPN1, PTPN11, PTPN6, PTS, RAF1, RAN,
RANGRF, RHO, RYR1, RYR2, RYR3, SARS1, SCD, SCN2B, SCN5A, SDHA, SERPINE1, SHBG, SHF, SIX1, SIX5, SLC26A4, SMAD3, SMARCB1, SND1, SORBS1, SOX1, SOX10, SPEG, SRC, SRI,
SRL, STAT3, STAT6, TEF, TF, TG, TIMM8A, TLE5, TLR2, TLR4, TNC, TNF, TNFRSF1A, TNFRSF1B, TNFSF11, TP53INP1, TPO, TPTE, TREML1, TRH, TRHR, TTPA, TTR, TYK2, TYMS,
VCY, VIM, VIP
